Organism: Homo sapiens
Source: Harmonizome dataset GO Molecular Function Annotations 2025
Set type: molecular function
Association: gene-molecular function associations from curated gene annotations
Measurement: association by literature curation

Genes (8):
LYNX1 LY6H LY6S LYPD1 SLURP2 LY6G6F LY6E LYPD6

Set: acetylcholine receptor inhibitor activity
Link: http://amigo.geneontology.org/amigo/term/GO:0030550
